Gene set: MP_INCREASED_LACTATE_DEHYDROGENASE_LEVEL
Species: Mus musculus
Database: MSigDB 2026.2.Mm, Mammalian Phenotype Ontology
Description: elevated level of the tetrameric enzyme that, along with the coenzyme NAD+, catalyzes the interconversion of lactate and pyruvate
Exact source: MP:0002944

Members (40):
- Barx1 (BarH-like homeobox 1)
- Tysnd1 (trypsin domain containing 1)
- Dhtkd1 (dehydrogenase E1 and transketolase domain containing 1)
- Lyz2 (lysozyme 2)
- Tomm6 (translocase of outer mitochondrial membrane 6)
- Cirbil (cardiac injury related BCLAF1-inhibiting lncRNA)
- Ube3c (ubiquitin protein ligase E3C)
- Lrig3 (leucine-rich repeats and immunoglobulin-like domains 3)
- Rnf168 (ring finger protein 168)
- Epc1 (enhancer of polycomb homolog 1)
- Trex1 (three prime repair exonuclease 1)
- Cul9 (cullin 9)
- Prdx1 (peroxiredoxin 1)
- Sox8 (SRY (sex determining region Y)-box 8)
- Hoxc13 (homeobox C13)
- Kif12 (kinesin family member 12)
- Prf1 (perforin 1 (pore forming protein))
- Elk4 (ETS transcription factor ELK4)
- Rab27a (RAB27A, member RAS oncogene family)
- Exph5 (exophilin 5)
- Stx11 (syntaxin 11)
- Pilra (paired immunoglobin-like type 2 receptor alpha)
- Bcr (BCR activator of RhoGEF and GTPase)
- Pfkm (phosphofructokinase, muscle)
- Wdr45 (WD repeat domain 45)
- Gprc5c (G protein-coupled receptor, family C, group 5, member C)
- Slc1a1 (solute carrier family 1 (neuronal/epithelial high affinity glutamate transporter, system Xag), member 1)
- Prss12 (serine protease 12 neurotrypsin (motopsin))
- Asah1 (N-acylsphingosine amidohydrolase 1)
- Nfe2l2 (nuclear factor, erythroid derived 2, like 2)
- Immt (inner membrane protein, mitochondrial)
- Uaca (uveal autoantigen with coiled-coil domains and ankyrin repeats)
- Bbs4 (Bardet-Biedl syndrome 4)
- Abcg5 (ATP binding cassette subfamily G member 5)
- Slc5a10 (solute carrier family 5 (sodium/glucose cotransporter), member 10)
- Tyk2 (tyrosine kinase 2)
- Zscan10 (zinc finger and SCAN domain containing 10)
- Slc1a3 (solute carrier family 1 (glial high affinity glutamate transporter), member 3)
- Hyal2 (hyaluronoglucosaminidase 2)
- Unc93b1 (unc-93 homolog B1, TLR signaling regulator)
